Disease: intermittent claudication
Species: Danio rerio
Database: Alliance of Genome Resources disease annotations
Description: A symptom complex characterized by pain and weakness in SKELETAL MUSCLE group associated with exercise, such as leg pain and weakness brought on by walking. Such muscle limpness disappears after a brief rest and is often relates to arterial STENOSIS; muscle ISCHEMIA; and accumulation of LACTATE.
Identifier: DOID:3669
Synonyms: Charcot's syndrome; intermittent vascular claudication
Parent terms: is a arteriosclerosis; is a Signs and Symptoms
Evidence codes: IEA electronic annotation

Associated genes (13):
- agxt2 (alanine--glyoxylate aminotransferase 2): implicated via orthology, IEA based on AGXT2 (Hsa)
- mdm2 (MDM2 proto-oncogene): marker via orthology, IEA based on Mdm2 (Rno)
- sirt2 (sirtuin 2 (silent mating type information regulation 2, homolog) 2 (S. cerevisiae)): marker via orthology, IEA based on Sirt2 (Rno)
- eif3eb (eukaryotic translation initiation factor 3, subunit E, b): implicated via orthology, IEA based on Eif3e (Rno)
- eif3ea (eukaryotic translation initiation factor 3, subunit E, a): implicated via orthology, IEA based on Eif3e (Rno)
- baxa (BCL2 associated X, apoptosis regulator a): marker via orthology, IEA based on Bax (Rno)
- casp3b (caspase 3, apoptosis-related cysteine peptidase b): implicated via orthology, IEA based on Casp3 (Rno)
- epas1b (endothelial PAS domain protein 1b): implicated via orthology, IEA based on Epas1 (Rno)
- bada (BCL2 associated agonist of cell death a): marker via orthology, IEA based on Bad (Rno)
- zgc:153993 (zgc:153993): marker via orthology, IEA based on Bax (Rno)
- epas1a (endothelial PAS domain protein 1a): implicated via orthology, IEA based on Epas1 (Rno)
- casp3a (caspase 3, apoptosis-related cysteine peptidase a): implicated via orthology, IEA based on Casp3 (Rno)
- badb (BCL2 associated agonist of cell death b): marker via orthology, IEA based on Bad (Rno)
